GO term: L-valine biosynthetic process
Species: Nakaseomyces glabratus CBS 138
Database: Gene Ontology annotations
Description: The chemical reactions and pathways resulting in the formation of valine, 2-amino-3-methylbutanoic acid.
Identifier: GO:0009099
Synonyms: valine anabolism; valine biosynthesis; valine formation; valine synthesis
Parent terms: is a pyruvate family amino acid biosynthetic process; is a branched-chain amino acid biosynthetic process
Aspect: biological process
Evidence codes: IEA electronic annotation

Genes annotated directly (3):
- BAT2 (branched-chain-amino-acid transaminase BAT2): acts upstream of or within, IEA
- CAGL0K03465g: acts upstream of or within, IEA
- CAGL0B03993g: acts upstream of or within, IEA
